# Fgfr signaling pathway core components (FGFR-C)

Organism: Drosophila melanogaster
Source: FlyBase signaling pathways

Members (22):
pyr, btl, Raf, ths, stumps, aop, Shc, csw, gro, pnt, rl, cnk, Sos, htl, Dsor1, drk, ksr, Ras85D, grh, pbl, bnl, Zpr1

Identifier: FBgg0000968
Parent terms: subgroup of Fgfr signaling pathway (FGFR)
